Organism: Homo sapiens
Source: Gene Ontology annotations
Aspect: cellular component
Evidence codes: IDA direct assay; ISS sequence or structural similarity; TAS traceable author statement

Genes annotated directly (3):
- LNPEP (leucyl and cystinyl aminopeptidase): located in, TAS
- B2M (beta-2-microglobulin): located in, TAS
- PDLIM4 (PDZ and LIM domain 4): located in, ISS

Shown not to apply (2):
- RAB32 (RAB32, member RAS oncogene family): located in, IDA PMID:22511774
- RAB38 (RAB38, member RAS oncogene family): located in, IDA PMID:22511774

GO term: early endosome lumen
The volume enclosed by the membrane of an early endosome.
Identifier: GO:0031905
Parent terms: is a endosome lumen; part of early endosome
